mitotic spindle
Candida parapsilosis CDC317, Gene Ontology annotations

A spindle that forms as part of mitosis. Mitotic and meiotic spindles contain distinctive complements of proteins associated with microtubules.

Identifier: GO:0072686
Parent terms: is a spindle
Child terms with annotated genes: mitotic spindle midzone (11); mitotic spindle microtubule (2)
Aspect: cellular component
Evidence codes: IEA electronic annotation

Genes annotated directly: located in, IEA (14):
- ASK1 (Ask1p)
- DAD2 (Dad2p)
- DAD1 (Dad1p)
- KIN3 (serine/threonine protein kinase)
- CDC5 (polo kinase)
- CDC24 (Rho family guanine nucleotide exchange factor)
- DAD3 (Dad3p)
- BMH1 (14-3-3 family protein)
- DUO1 (Duo1p)
- CDC14 (phosphoprotein phosphatase)
- DAD4 (Dad4p)
- CPAR2_201100 (uncharacterized protein)
- CDC55 (protein phosphatase 2A regulatory subunit)
- DAM1 (Dam1p)

Further genes annotated to more specific terms (9):
CPAR2_106230, CDC28, CPAR2_206400, CLB2, IPL1, CDC48, CPAR2_702230, MAD2, RPN8
